GO term: electron transport coupled proton transport
Species: Mus musculus
Database: Gene Ontology annotations
Description: The transport of protons against an electrochemical gradient, using energy from electron transport.
Identifier: GO:0015990
Parent terms: is a energy coupled proton transmembrane transport, against electrochemical gradient
Aspect: biological process
Evidence codes: IBA biological aspect of ancestor; IEA electronic annotation; ISO sequence orthology

Genes annotated directly (4):
- mt-Cytb (cytochrome b, mitochondrial): involved in, ISO; IEA
- mt-Nd5 (NADH dehydrogenase 5, mitochondrial): involved in, IBA
- mt-Nd4 (NADH dehydrogenase 4, mitochondrial): involved in, IBA
- Ndufs7 (NADH:ubiquinone oxidoreductase core subunit S7): involved in, IBA
